# UC-8 iModulon

Organism: Escherichia coli K-12 MG1655
Source: iModulonDB, dataset precise1k
Method: independent component analysis of an RNA expression compendium
Expression variance explained: 0.84%

Member genes:
- sfsA (b0146): putative DNA-binding transcriptional regulator of maltose metabolism [Transcription]
- yaiA (b0389): protein YaiA [Function unknown]
- bolA (b0435): DNA-binding transcriptional dual regulator BolA [Transcription]
- asnB (b0674): asparagine synthetase B [Amino acid transport and metabolism]
- lsrR (b1512): DNA-binding transcriptional repressor LsrR [Transcription]
- pphA (b1838): phosphoprotein phosphatase 1 [Signal transduction mechanisms]
- fadL (b2344): long-chain fatty acid outer membrane channel/bacteriophage T2 receptor [Cell wall/membrane/envelope biogenesis]
- uspB (b3494): putative universal stress (ethanol tolerance) protein B [Function unknown]
- ytfQ (b4227): galactofuranose ABC transporter periplasmic binding protein [Carbohydrate transport and metabolism]

Function: Unknown
Category: Uncharacterized
